# Satb1

Organism: Mus musculus
Source: miEAA, TransmiR Transcription factors precursor

microRNAs (57):
- mmu-mir-7067
- mmu-mir-8113
- mmu-mir-1190
- mmu-mir-2136
- mmu-mir-7008
- mmu-mir-5122
- mmu-mir-7055
- mmu-mir-3084-1
- mmu-mir-5098
- mmu-mir-7054
- mmu-mir-688
- mmu-mir-7015
- mmu-mir-568
- mmu-mir-6916
- mmu-mir-7663
- mmu-mir-706
- mmu-mir-3968
- mmu-mir-1198
- mmu-mir-8119
- mmu-mir-7042
- mmu-mir-7671
- mmu-mir-6959
- mmu-mir-151
- mmu-mir-491
- mmu-mir-12201
- mmu-mir-449b
- mmu-mir-142a
- mmu-mir-6387
- mmu-mir-6905
- mmu-mir-7227
- mmu-mir-6359
- mmu-mir-7023
- mmu-mir-6236
- mmu-mir-7009
- mmu-mir-449c
- mmu-mir-7646
- mmu-mir-342
- mmu-mir-6979
- mmu-mir-6943
- mmu-mir-8099-1
- mmu-mir-5101
- mmu-mir-6409
- mmu-mir-6958
- mmu-mir-1982
- mmu-mir-7665
- mmu-mir-6928
- mmu-mir-128-2
- mmu-mir-3473e
- mmu-mir-6418
- mmu-mir-7681
- mmu-mir-6957
- mmu-mir-7656
- mmu-mir-6350
- mmu-mir-7027
- mmu-mir-449a
- mmu-mir-7058
- mmu-mir-101c
